PYRVINIUM
Homo sapiens, Probes & Drugs

Targets (65):
- ADORA1 (adenosine A1 receptor): biochemical pActivity 4.85
- ADORA2A (adenosine A2a receptor): biochemical pActivity 5.01
- ADORA3 (adenosine A3 receptor): biochemical pActivity 5.33
- ADRA2A (adrenoceptor alpha 2A): cellular pActivity 4.7
- ADRA2B (adrenoceptor alpha 2B): biochemical pActivity 4.92
- ADRB1 (adrenoceptor beta 1): biochemical pActivity 4.89
- AGTR1 (angiotensin II receptor type 1): biochemical pActivity 4.62
- ALOX15 (arachidonate 15-lipoxygenase): biochemical pActivity 4.5
- AR (androgen receptor): biochemical pActivity 5.08; cellular pActivity 6.56
- AVPR1A (arginine vasopressin receptor 1A): biochemical pActivity 4.92
- AVPR2 (arginine vasopressin receptor 2): biochemical pActivity 5.19
- BDKRB2 (bradykinin receptor B2): biochemical pActivity 4.92
- CD274 (CD274 molecule): biochemical pActivity 6.02
- CHRM1 (cholinergic receptor muscarinic 1): biochemical pActivity 5.52
- CHRM3 (cholinergic receptor muscarinic 3): biochemical pActivity 5.51
- CHRNA4 (cholinergic receptor nicotinic alpha 4 subunit): biochemical pActivity 4.82
- CNR1 (cannabinoid receptor 1): cellular pActivity 4.64
- CSNK1A1 (casein kinase 1 alpha 1): biochemical pActivity 9.0
- DRD2 (dopamine receptor D2): biochemical pActivity 5.0
- FBXO3 (F-box protein 3): biochemical pActivity 4.95
- GABRA1 (gamma-aminobutyric acid type A receptor subunit alpha1): biochemical pActivity 4.64
- GHSR (growth hormone secretagogue receptor): biochemical pActivity 5.43
- GRIN1 (glutamate ionotropic receptor NMDA type subunit 1): biochemical pActivity 4.68
- HBB (hemoglobin subunit beta): biochemical pActivity 4.55
- HRH1 (histamine receptor H1): biochemical pActivity 4.92
- HRH3 (histamine receptor H3): biochemical pActivity 7.44
- HSP90AA1 (heat shock protein 90 alpha family class A member 1): biochemical pActivity 5.23
- HTR2B (5-hydroxytryptamine receptor 2B): cellular pActivity 5.06
- HTR2C (5-hydroxytryptamine receptor 2C): biochemical pActivity 5.21
- HTR3A (5-hydroxytryptamine receptor 3A): biochemical pActivity 4.85
- KCNH2 (potassium voltage-gated channel subfamily H member 2): biochemical pActivity 6.75
- KDM4E (lysine demethylase 4E): biochemical pActivity 4.65
- KMT2A (lysine methyltransferase 2A): biochemical pActivity 5.28
- L3MBTL1 (L3MBTL histone methyl-lysine binding protein 1): biochemical pActivity 4.5
- MAOA (monoamine oxidase A): biochemical pActivity 4.82
- MAPK1 (mitogen-activated protein kinase 1): biochemical pActivity 4.82
- MAPT (microtubule associated protein tau): biochemical pActivity 5.52
- MC3R (melanocortin 3 receptor): biochemical pActivity 4.75
- MEN1 (menin 1): biochemical pActivity 5.28
- MLNR (motilin receptor): biochemical pActivity 5.08
- NPY1R (neuropeptide Y receptor Y1): biochemical pActivity 5.11
- NSD1 (nuclear receptor binding SET domain protein 1): biochemical pActivity 5.58
- OPRD1 (opioid receptor delta 1): biochemical pActivity 4.92
- OPRK1 (opioid receptor kappa 1): biochemical pActivity 4.92
- PDCD1 (programmed cell death 1): biochemical pActivity 6.02
- PDE4D (phosphodiesterase 4D): biochemical pActivity 4.68
- PF3D7_1443900: biochemical pActivity 5.36
- PGR (progesterone receptor): biochemical pActivity 5.0
- PTGS1 (prostaglandin-endoperoxide synthase 1): biochemical pActivity 4.89
- PTGS2 (prostaglandin-endoperoxide synthase 2): biochemical pActivity 5.09
- RECQL (RecQ like helicase): biochemical pActivity 4.6
- RORC (RAR related orphan receptor C): biochemical pActivity 5.35
- SHMT2 (serine hydroxymethyltransferase 2): biochemical pActivity 5.59
- SLC29A1 (solute carrier family 29 member 1 (Augustine blood group)): biochemical pActivity 5.01
- SLC6A2 (solute carrier family 6 member 2): biochemical pActivity 7.7
- SLC6A3 (solute carrier family 6 member 3): biochemical pActivity 7.34
- SLC6A4 (solute carrier family 6 member 4): biochemical pActivity 5.75
- SYNJ1 (synaptojanin 1): cellular pActivity 6.0
- SYNJ2 (synaptojanin 2): cellular pActivity 5.9
- TBXA2R (thromboxane A2 receptor): biochemical pActivity 4.85
- THRB (thyroid hormone receptor beta): biochemical pActivity 4.53
- TIMM10 (translocase of inner mitochondrial membrane 10): biochemical pActivity 5.22
- TIMM23 (translocase of inner mitochondrial membrane 23): biochemical pActivity 5.22
- TP53 (tumor protein p53): biochemical pActivity 4.5
- USP2 (ubiquitin specific peptidase 2): biochemical pActivity 5.4
